Organism: Homo sapiens
Source: CellMarker 2.0
Tissue: Lymph
Condition: normal

Marker genes (3):
- PDPN (podoplanin): review (PMID 32918672)
- FLT4 (fms related receptor tyrosine kinase 4): review (PMID 32918672)
- PROX1 (prospero homeobox 1): review (PMID 32918672)

Cell type: Endothelial cell, Lymph
Cell Ontology: CL:0000115
Papers: Epigenetic regulation of the lineage specificity of primary human dermal lymphatic and blood vascular endothelial cells. Angiogenesis 2020 (PMID 32918672)
